Organism: Pseudomonas aeruginosa PAO1
Source: Gene Ontology annotations
Aspect: biological process
Evidence codes: IEA electronic annotation; IMP mutant phenotype

Genes annotated directly (2):
- hasR: involved in, IMP PMID:10658665; IEA
- phuR: involved in, IMP PMID:10658665; IEA

Genes annotated directly: involved in, IEA (5):
ccmB, ccmC, ccmF, PA1302, PA1478

Further genes annotated to more specific terms (1):
ccmA

GO term: heme transport
The directed movement of heme, any compound of iron complexed in a porphyrin (tetrapyrrole) ring, into, out of or within a cell, or between cells, by means of some agent such as a transporter or pore.
Identifier: GO:0015886
Synonyms: haem transport
Parent terms: is a nitrogen compound transport; is a iron coordination entity transport
Child terms with annotated genes: heme transmembrane transport (1)
